Organism: Rattus norvegicus
Source: miEAA, GO Annotations indirect mature

microRNAs (6):
- rno-miR-124-3p
- rno-miR-133a-5p
- rno-miR-17-5p
- rno-miR-206-3p
- rno-miR-433-3p
- rno-miR-98-5p

microRNA set: regulation of cellular response to hypoxia (GO:1900037)
